KIAA2013 (Homo sapiens): relations recorded in curated interaction databases

KIAA2013 interacts with ACKR2 (BioGRID) [PMID 33961781]; ADGRE5 (BioGRID) [PMID 33961781]; ADRA1A (IntAct/BioGRID) [PMID 28298427]; AMIGO1 (IntAct/BioGRID) [PMID 28514442]; ATP1B3 (BioGRID) [PMID 26186194]; ATP6AP1 (IntAct/BioGRID) [PMID 28514442, 33961781]; ATP6AP2 (IntAct/BioGRID) [PMID 26186194, 28514442, 33961781]; ATP6V0A1 (IntAct/BioGRID) [PMID 28514442, 33961781]; ATP6V0A2 (IntAct/BioGRID) [PMID 28514442, 33961781]; ATP6V0C (IntAct/BioGRID) [PMID 28514442]; ATP6V0D1 (IntAct/BioGRID) [PMID 28514442, 33961781]; ATP6V0D2 (IntAct/BioGRID) [PMID 28514442, 33961781]; ATP6V1F (IntAct/BioGRID) [PMID 28514442]; B3GAT3 (BioGRID) [PMID 33961781]; BSCL2 (BioGRID) [PMID 26186194, 33961781]; C5AR1 (BioGRID) [PMID 33961781]; CAMKK1 (IntAct/BioGRID) [PMID 26496610]; CCDC115 (IntAct/BioGRID) [PMID 28514442]; CCR6 (BioGRID) [PMID 33961781]; CEACAM21 (BioGRID) [PMID 33961781]; CHRNA4 (BioGRID) [PMID 33961781]; CHRND (IntAct/BioGRID) [PMID 28514442, 33961781]; CLDND1 (IntAct/BioGRID) [PMID 26186194, 28514442, 33961781]; CLEC12B (BioGRID) [PMID 33961781]; CLEC2B (BioGRID) [PMID 33961781].
KIAA2013 interacts with CMKLR1 (BioGRID) [PMID 33961781]; CNR2 (IntAct/BioGRID) [PMID 31616248]; COMTD1 (BioGRID) [PMID 33961781]; CRELD1 (BioGRID) [PMID 33961781]; CSGALNACT2 (IntAct/BioGRID) [PMID 28514442, 33961781]; DST (IntAct) [PMID 26496610]; ELAVL1 (BioGRID) [PMID 19322201]; ESR1 (IntAct/BioGRID) [PMID 31527615]; ESR2 (BioGRID) [PMID 29509190]; F2RL1 (BioGRID) [PMID 33961781]; FFAR1 (BioGRID) [PMID 33961781]; GPR182 (BioGRID) [PMID 33961781]; GPR34 (BioGRID) [PMID 33961781]; GPR35 (BioGRID) [PMID 33961781]; GPRC5B (BioGRID) [PMID 33961781]; GPRC5C (BioGRID) [PMID 33961781]; H2BC9 (IntAct/BioGRID) [PMID 30021884]; HLA-DRB1 (BioGRID) [PMID 33961781]; HNRNPAB (IntAct/BioGRID) [PMID 30021884]; HNRNPR (BioGRID) [PMID 22939629]; HNRNPU (BioGRID) [PMID 22939629]; HSPA1L (BioGRID) [PMID 22939629]; HSPA5 (IntAct/BioGRID) [PMID 28514442]; HTR3C (BioGRID) [PMID 26186194]; IGFBP5 (IntAct/BioGRID) [PMID 32296183].
KIAA2013 interacts with KCNK1 (BioGRID) [PMID 33961781]; KLRD1 (BioGRID) [PMID 33961781]; KPNA1 (IntAct/BioGRID) [PMID 26496610]; KRTCAP3 (BioGRID) [PMID 33961781]; LMBR1L (BioGRID) [PMID 31073040]; LPAR1 (BioGRID) [PMID 33961781]; LPAR2 (BioGRID) [PMID 33961781]; LY86 (BioGRID) [PMID 33961781]; NIPAL1 (BioGRID) [PMID 33961781]; NLRP3 (IntAct/BioGRID) [PMID 26496610]; NRG1 (BioGRID) [PMID 26186194, 33961781]; P2RY12 (IntAct/BioGRID) [PMID 26186194, 28514442, 33961781]; P2RY2 (BioGRID) [PMID 33961781]; P2RY8 (BioGRID) [PMID 33961781]; PARD6B (IntAct/BioGRID) [PMID 26496610]; PCDHB3 (BioGRID) [PMID 33961781]; PICK1 (BioGRID) [PMID 33961781]; PLEKHA4 (BioGRID) [PMID 31091453]; PTAFR (BioGRID) [PMID 33961781]; PTCH1 (BioGRID) [PMID 33961781]; RAB32 (IntAct/BioGRID) [PMID 26496610]; RAC1 (IntAct/BioGRID) [PMID 31980649]; RALA (IntAct/BioGRID) [PMID 26496610]; RBM45 (IntAct/BioGRID) [PMID 26496610]; RNF139 (BioGRID) [PMID 32614325].
KIAA2013 interacts with S1PR1 (BioGRID) [PMID 33961781]; S1PR4 (BioGRID) [PMID 33961781]; SCN3B (BioGRID) [PMID 33961781]; SFTPC (BioGRID) [PMID 33961781]; SH2D3C (IntAct/BioGRID) [PMID 31980649]; SKA3 (IntAct/BioGRID) [PMID 26496610]; SPPL2B (BioGRID) [PMID 33961781]; SRPRA (IntAct/BioGRID) [PMID 26496610]; ST8SIA5 (BioGRID) [PMID 33961781]; STARD3NL (BioGRID) [PMID 33961781]; TCIRG1 (BioGRID) [PMID 33961781]; TGOLN2 (BioGRID) [PMID 35696571]; TMBIM6 (IntAct/BioGRID) [PMID 28514442, 33961781]; TMEM106A (BioGRID) [PMID 33961781]; TMEM185A (BioGRID) [PMID 33961781]; TMEM199 (IntAct/BioGRID) [PMID 28514442]; TMEM60 (IntAct/BioGRID) [PMID 32296183]; TMEM63A (BioGRID) [PMID 33961781]; TNRC6A (IntAct/BioGRID) [PMID 26496610]; TOP3B (BioGRID) [PMID 35748872]; TRIM67 (BioGRID) [PMID 36215168]; TSPAN15 (BioGRID) [PMID 33961781]; TSPAN17 (BioGRID) [PMID 33961781]; TTYH3 (BioGRID) [PMID 33961781]; USP7 (IntAct/BioGRID) [PMID 26496610].
KIAA2013 interacts with VIPR1 (BioGRID) [PMID 33961781]; VIPR2 (BioGRID) [PMID 33961781]; VMA21 (IntAct/BioGRID) [PMID 28514442, 33961781]; YPEL5 (IntAct/BioGRID) [PMID 26496610]; ZACN (IntAct/BioGRID) [PMID 26186194, 28514442, 33961781]; ZMPSTE24 (BioGRID) [PMID 22939629]; ZNF598 (BioGRID) [PMID 28685749]; ZNF687 (IntAct/BioGRID) [PMID 26496610]; ZNRF4 (BioGRID) [PMID 32614325].